Organism: Homo sapiens
Source: Enrichr library ARCHS4 TFs Coexp
Set type: genes whose expression correlates most with the named gene across public RNA-seq samples
Resource: http://amp.pharm.mssm.edu/archs4

Genes (299):
ABCA2, ADAM11, ADAM22, ADCY1, ADGRB2, ADGRL1, ADORA1, AGAP1, AHCYL1, AK5, AKAP11, AMER2, ANK2, APLP1, APP, AQP4, ARHGAP21, ARHGEF25, ARHGEF4, ARNT2, ASPNAT, ASTN1, ATN1, ATP1A2, ATP1A3,
ATP1B2, ATP2B2, ATP2B3, ATP8A1, ATP9A, ATRN, B3GAT1, B4GALNT4, BACE1, BCAS1, BCL2L2, BRSK1, BSN, CA11, CADM2, CADM3, CADM4, CAMK2A, CAMK2N1, CAMSAP2, CARNS1, CASKIN1, CDC42BPB, CDC50A, CDK18,
CDR1, CELSR2, CEND1, CERCAM, CERS1, CHN1, CLDND1, CLIP2, CLIP3, CLSTN1, CLSTN3, CLVS2, CNDP1, CNP, CNTNAP1, CNTNAP4, CORO2B, CPLX1, CPLX2, CTIF, CTNND2, DAAM2, DAB2IP, DBNDD2, DCTN1,
DIP2B, DIRAS2, DKK3, DLG2, DLG4, DLGAP1, DNAJB2, DNAJC6, DNM1, DNM3, DOCK3, DOCK4, DST, DTNA, DYNC1H1, DYNC1LI2, EDIL3, EFHD1, EPB41L2, ERMN, ETNPPL, EXOC6B, FAIM2, FAM131B, FAM168A,
FAM171A1, FAM219A, FGF1, GABBR1, GABRA1, GABRG1, GAS7, GDI1, GFAP, GLDN, GNAO1, GPM6B, GPR158, GPR37, GPRC5B, GRIN1, GRIN2C, HAPLN2, HCN2, HIPK2, HPCAL4, HSPA12A, HSPA2, ITGAV, JPH3,
JPH4, KAZN, KCNA1, KCNA2, KCNH1, KCNJ10, KCNJ9, KCNQ2, KIAA1549L, KIF1A, KIF1B, KIF3C, KIF5A, KNDC1, LANCL1, LGI3, LMTK1, LPAR1, LRP4, LYNX1, MAG, MAP1A, MAP4, MAP4K4, MAP6D1,
MAPK4, MAPK8IP1, MAPK8IP2, MBP, MCF2L, MEGF10, MEGF8, MOBP, MOG, MPRIP, MT3, MTCL2, MTSS2, MTURN, MTUS1, MYO5A, MYRF, NACC2, NAPB, NCAM1, NCDN, NCS1, NDRG2, NDRG4, NFASC,
NGEF, NLGN2, NPTXR, NRBP2, NRXN2, NXPH3, NYAP1, OPALIN, OPCML, OSBPL1A, PACS2, PACSIN1, PAFAH1B1, PAQR6, PCDHGC3, PCDHGC5, PDE1C, PDZD4, PEG3, PEX5L, PHLDB1, PHYHIP, PIP4K2B, PKD1, PKP4,
PLEKHB1, PLEKHH1, PLXNB1, PLXNB3, PMP2, PPFIA4, PPP2R2C, PPP3R1, PREPL, PRNP, PRR18, PSD3, PTGDS, PTPRD, QDPR, QKI, RAB6B, RAP2A, RAPGEF4, RAPGEF5, RBFOX1, RIMS3, RP5-1187M17.10, RTN4, S100B,
SASH1, SCAMP5, SCARB2, SCD5, SCN2A, SCN8A, SCRN1, SECISBP2L, SEPTIN3, SEPTIN4, SEPTIN8, SHC3, SHTN1, SLAIN1, SLC12A5, SLC17A7, SLC1A2, SLC22A17, SLC24A2, SLC25A23, SLC6A17, SLC6A7, SLC8A2, SLCO1A2, SNAP25,
SNAP91, SNCB, SNPH, SORT1, SPAG9, SPARCL1, SPOCK1, SPOCK3, SPRED1, SPTAN1, SPTBN1, SPTBN4, SRCIN1, STX1B, STXBP1, SV2A, SV2B, SYN1, SYN2, SYP, SYT1, SYT11, TEF, THRA, TJP1,
TLN2, TMEM144, TMEM151A, TMEM235, TMEM278, TMOD2, TNR, TP53INP2, TPPP, TRIM2, TRIM9, TTBK1, TTLL7, TTYH2, TUBB4A, UGT8, UNC13A, VSNL1, VXN, WASF3, WDFY3, YWHAG, ZCCHC24, ZNF365

Gene list: FMNL2 human tf ARCHS4 coexpression
